Organism: Caenorhabditis elegans
Source: Alliance of Genome Resources disease annotations
Evidence codes: IEA electronic annotation

Associated genes (1):
- rnp-4 (RNA-binding protein rnp-4): implicated via orthology, IEA based on RBM8A (Hsa)

Disease: thrombocytopenia-absent radius syndrome
A chromosomal deletion syndrome that is characterized by absence of the radius bone and platelet deficiency and bilateral absence of the radii with the presence of both thumbs and generally transient thrombocytopenia (less than 50 platelets/nL) and that has material basis in compound heterozygosity for a rare null mutation involving the RBM8A gene on chromosome 1q12 on 1 allele and 1 of 2 low-frequency noncoding single-nucleotide polymorphisms in RBM8A on the other.
Identifier: DOID:14699
Synonyms: absent radii and thrombocytopenia; chromosome 1q21.1 deletion syndrome, 200-Kb; radial aplasia-amegakaryocytic thrombocytopenia; radial aplasia-thrombocytopenia syndrome; TAR; TAR syndrome
Parent terms: is a autosomal recessive disease; is a chromosomal deletion syndrome; is a thrombocytopenia; is a Congenital Upper Extremity Deformities
